DisGeNET Gene-Disease Associations
Organism: Homo sapiens
Source: Harmonizome
Gene-disease associations sourced from curated repositories, GWAS catalogues, animal models and the scientific literature

FAM20C, FGF23, IGSF3, PHEX (Hypophosphataemic Osteomalacia)
DDR2 (Triangular Shaped Distal Phalanx)
AVP, HTR1B (Offensive Aggression)
GOSR2 (Herpes Zoster Oticus)
LOX (Staphylococcus Aureus Abscess)
AR, B3GAT3 (Bilateral Inguinal Hernia)
CDH1, KDR (Metastatic Gastric Adenocarcinoma)
AHR, PPARG, SGO1 (Psychogenic Inversion Of Circadian Rhythm)
CLOCK, CRY1, CRY2, CSNK1D, PER2, PER3 (Delayed Sleep Phase)
AR, ELN (Buried Penis)
DEAF1, PDE10A (Dyskinesia; A movement disorder which consists of effects including diminished voluntary movements and the presence of involuntary movements. (Human Phenotype Ontology, HP_0100660))
AMBN, TNC, VIM (Ameloblastic Fibroma)
BIK, CDKN2A, CDKN2B, MLH1, PRDM2, TP53 (Opisthorchis Viverrini-Related Cholangiocarcinoma)
TXN (Acute Psychotic Episode)
GLI3 (Distal Urethral Duplication)
LAMP2 (Chronic Conjunctivitis)
CFTR (Bronchopulmonary Infection)
LRP2, MCF2L (Grand Mal Status Epilepticus, Refractory)
BGLAP, MYD88, PRG4, SIRT1, SUMO1, TNFSF11 (Prosthesis Loosening)
FN1, MIP, SMUG1 (Native Valve Endocarditis)
HIF1A, NOTCH1, PTCH1 (Orthokeratinized Odontogenic Cyst)
FLNA (Undulate Clavicles; An abnormally wavy surface or edge of the clavicles. (Human Phenotype Ontology, HP_0010560))
FGF2, FGFR2, TP53 (Bent Bone Dysplasia Syndrome)
WFS1 (Congenital Central Diabetes Insipidus)
FOLH1 (Vertebral Body Haemangioma)
CYP27A1 (Synthetic Defect Of Bile Acids)
SIRPA (Hoarding Disorder)
POLG, POLG2, RRM2B, SLC25A4, TWNK (Progressive External Ophthalmoplegia With Mitochondrial Dna Deletions)
DICER1, EDN1, TG (Endemic Goiter)
CILK1 (Endocrine-Cerebro-Osteodysplasia Syndrome)
